Organism: Mus musculus
Source: miEAA, GO Annotations indirect mature

microRNAs (32):
mmu-miR-497a-5p, mmu-miR-34a-5p, mmu-miR-23a-3p, mmu-miR-181a-5p, mmu-miR-466l-5p, mmu-miR-466i-5p, mmu-miR-1187, mmu-miR-466e-5p, mmu-miR-5114, mmu-miR-195a-5p, mmu-miR-429-3p, mmu-miR-466k, mmu-miR-21a-5p, mmu-miR-3098-3p, mmu-miR-1904, mmu-miR-27a-3p, mmu-let-7b-5p, mmu-miR-3105-3p, mmu-miR-210-3p, mmu-miR-204-5p, mmu-miR-5133, mmu-miR-124-3p, mmu-miR-15a-5p, mmu-miR-467a-5p, mmu-miR-449a-5p,
mmu-miR-466p-5p, mmu-miR-503-5p, mmu-miR-16-5p, mmu-miR-340-5p, mmu-miR-466d-5p, mmu-miR-466a-5p, mmu-miR-3475-3p

microRNA set: retinal cell programmed cell death (GO:0046666)
